Gene list: TG(22:5(4Z,7Z,10Z,13Z,16Z)/22:5(7Z,10Z,13Z,16Z,19Z)/20:5(5Z,8Z,11Z,14Z,17Z))
Species: Homo sapiens
Database: Harmonizome dataset HMDB Metabolites of Enzymes
Link: http://www.hmdb.ca/metabolites/HMDB55129
Set type: metabolite
Association: protein-metabolite associations by manual literature curation
Measurement: association by literature curation

Genes (34):
- APOA1 (apolipoprotein A1)
- APOA4 (apolipoprotein A4)
- APOA5 (apolipoprotein A5)
- APOB (apolipoprotein B)
- APOC3 (apolipoprotein C3)
- APOE (apolipoprotein E)
- CD36 (CD36 molecule (CD36 blood group))
- CEL (carboxyl ester lipase)
- CES1 (carboxylesterase 1)
- CETP (cholesteryl ester transfer protein)
- CPT1A (carnitine palmitoyltransferase 1A)
- CPT1B (carnitine palmitoyltransferase 1B)
- CPT2 (carnitine palmitoyltransferase 2)
- DGAT1 (diacylglycerol O-acyltransferase 1)
- DGAT2 (diacylglycerol O-acyltransferase 2)
- LIPA (lipase A, lysosomal acid type)
- LIPC (lipase C, hepatic type)
- LIPE (lipase E, hormone sensitive type)
- LIPF (lipase F, gastric type)
- LIPG (lipase G, endothelial type)
- LPL (lipoprotein lipase)
- MGLL (monoglyceride lipase)
- MOGAT1 (monoacylglycerol O-acyltransferase 1)
- MOGAT2 (monoacylglycerol O-acyltransferase 2)
- MOGAT3 (monoacylglycerol O-acyltransferase 3)
- MTTP (microsomal triglyceride transfer protein)
- P4HB (prolyl 4-hydroxylase subunit beta)
- PLB1 (phospholipase B1)
- PNLIP (pancreatic lipase)
- PNLIPRP1 (pancreatic lipase related protein 1)
- PNLIPRP2 (pancreatic lipase related protein 2 (gene/pseudogene))
- PNPLA3 (patatin like domain 3, 1-acylglycerol-3-phosphate O-acyltransferase)
- PNPLA4 (patatin like domain 4, phospholipase and triacylglycerol lipase)
- SLC27A1 (solute carrier family 27 member 1)
